Disease: Carcinoma, Transitional Cell
Species: Homo sapiens
Database: DisGeNET, curated associations
UMLS: C0007138
Class: Neoplastic Process

Associated genes (41):
- CCND1 (cyclin D1): score 0.56; CTD; 1 papers
- HRAS (HRas proto-oncogene, GTPase): score 0.53; CGI, CTD; 1 papers
- FGFR3 (fibroblast growth factor receptor 3): score 0.40; CTD; 1 papers
- TP53 (tumor protein p53): score 0.40; CTD; 1 papers
- PTGS2 (prostaglandin-endoperoxide synthase 2): score 0.35; CTD; 4 papers
- DAPK1 (death associated protein kinase 1): score 0.34; CTD; 1 papers
- TNF (tumor necrosis factor): score 0.34; CTD; 1 papers
- APAF1 (apoptotic peptidase activating factor 1): score 0.32; CTD; 1 papers
- CDKN1A (cyclin dependent kinase inhibitor 1A): score 0.32; CTD; 2 papers
- CREBBP (CREB binding lysine acetyltransferase): score 0.32; CTD; 1 papers
- ARID1A (AT-rich interaction domain 1A): score 0.32; CTD; 1 papers
- STAG2 (STAG2 cohesin complex component): score 0.32; CTD; 1 papers
- ESR2 (estrogen receptor 2): score 0.31; CTD; 1 papers
- IFNA2 (interferon alpha 2): score 0.31; CTD; 1 papers
- IGFBP3 (insulin like growth factor binding protein 3): score 0.31; CTD; 1 papers
- PLAU (plasminogen activator, urokinase): score 0.31; CTD; 1 papers
- KDM6A (lysine demethylase 6A): score 0.31; CTD; 1 papers
- MIR100 (microRNA 100): score 0.31; CTD; 1 papers
- MIR145 (microRNA 145): score 0.31; CTD; 1 papers
- MIR205 (microRNA 205): score 0.31; CTD; 1 papers
- AMBP (alpha-1-microglobulin/bikunin precursor): score 0.30; CTD; 1 papers
- CSF3 (colony stimulating factor 3): score 0.30; CTD; 2 papers
- EP300 (EP300 lysine acetyltransferase): score 0.30; CTD; 1 papers
- GPX1 (glutathione peroxidase 1): score 0.30; CTD; 1 papers
- HRH2 (histamine receptor H2): score 0.30; CTD; 1 papers
- IFNB1 (interferon beta 1): score 0.30; CTD; 1 papers
- KMT2A (lysine methyltransferase 2A): score 0.30; CTD; 1 papers
- VDR (vitamin D receptor): score 0.30; CTD; 1 papers
- GGH (gamma-glutamyl hydrolase): score 0.30; CTD; 1 papers
- NCOR1 (nuclear receptor corepressor 1): score 0.30; CTD; 1 papers
- ESPL1 (extra spindle pole bodies like 1, separase): score 0.30; CTD; 1 papers
- TACC3 (transforming acidic coiled-coil containing protein 3): score 0.30; CTD; 1 papers
- PABPC1 (poly(A) binding protein cytoplasmic 1): score 0.30; CTD; 1 papers
- KMT2C (lysine methyltransferase 2C): score 0.30; CTD; 1 papers
- CHD6 (chromodomain helicase DNA binding protein 6): score 0.30; CTD; 1 papers
- MIR29C (microRNA 29c): score 0.30; CTD; 1 papers
- MIR34B (microRNA 34b): score 0.30; CTD; 1 papers
- MIR99A (microRNA 99a): score 0.30; CTD; 1 papers
- MIR33B (microRNA 33b): score 0.30; CTD; 1 papers
- MIR532 (microRNA 532): score 0.30; CTD; 1 papers
- MIR4324 (microRNA 4324): score 0.30; CTD; 1 papers
